Synthesis of Ketone Bodies
Homo sapiens, Harmonizome dataset Reactome Pathways 2024

Link: https://reactome.org/PathwayBrowser/#/R-HSA-77111
Set type: pathway
Association: protein-pathway associations from curated pathways
Measurement: association by literature curation

Genes (8):
- ACAT1 (acetyl-CoA acetyltransferase 1)
- BDH1 (3-hydroxybutyrate dehydrogenase 1)
- AACS (acetoacetyl-CoA synthetase)
- HMGCLL1 (3-hydroxy-3-methylglutaryl-CoA lyase like 1)
- ACSS3 (acyl-CoA synthetase short chain family member 3)
- HMGCL (3-hydroxy-3-methylglutaryl-CoA lyase)
- BDH2 (3-hydroxybutyrate dehydrogenase 2)
- HMGCS2 (3-hydroxy-3-methylglutaryl-CoA synthase 2)
